Vaginal Neoplasms
Homo sapiens, Harmonizome dataset CTD Gene-Disease Associations

Link: http://ctdbase.org/detail.go?type=disease&acc=MESH:D014625
Set type: disease
Association: gene-disease associations by manual literature curation
Measurement: association by literature curation

Genes (62):
IL2, IFNA1, APEX1, CCNB1, CD44, CDCA8, IFIT1, SLC2A1, IL6, TNC, TNFSF10, FMOD, PTTG1, ABCB1, CDK1, CDKN1B, AFP, CASP3, VEGFA, RFC5, SOD2, SPON1, BTG2, USP18, ID2,
ESR2, ESR1, MELK, AKR1C3, AKR1C1, WARS1, CP, S100P, TYMS, CDKN1A, MT2A, RPL6, FHL2, DUT, NRIP1, TOP2A, SLC29A1, KIF23, PRC1, KPNA2, ISG15, IGFBP6, MAD2L1, HMMR, SULT1E1,
LMNB1, STC2, ABCG2, TP53, GSTP1, CKS2, BUB1, CCNA2, BUB1B, CDKN3, CDK2, CYP1A1
